Organism: Mus musculus
Source: miEAA, NPInter precursor

microRNAs (1):
mmu-mir-214

microRNA set: NONMMUG025578
